Pathway: insulin responsive facilitative sugar transporter mediated glucose transport pathway
Species: Homo sapiens
Database: Rat Genome Database Pathway Ontology annotations
Description: The GLUT family contains 14 members in mammals which can be grouped into 3 classes based on sequence similarities. The members of group I (best characterized) and of group III transporters facilitate glucose transport. Of the three members of group I, Slc2a4 (Glut4), is involved in insulin-mediated uptake of glucose in the heart, skeletal muscle and adipose tissue. The response - central to glucose homeostasis - brings together several signaling and trafficking events.
Identifier: PW:0000639
Parent terms: is a facilitative sugar transporter mediated glucose transport pathway
Child terms with annotated genes: altered insulin responsive facilitative sugar transporter mediated glucose transport pathway (2)
Evidence codes: EXP inferred from experiment; ISO sequence orthology; TAS traceable author statement

Genes annotated directly (54):
- ACTR2 (actin related protein 2): ISO PMID:20739464
- MYO5A (myosin VA): TAS PMID:18570632; TAS PMID:24613967
- RAB5A (RAB5A, member RAS oncogene family): TAS PMID:17629673
- CFL1 (cofilin 1): ISO PMID:20739464
- LIMK1 (LIM domain kinase 1): ISO PMID:20739464
- SSH1 (slingshot protein phosphatase 1): ISO PMID:20739464
- IQGAP1 (IQ motif containing GTPase activating protein 1): TAS PMID:24613967
- AKT1 (AKT serine/threonine kinase 1): EXP from PID; ISO PMID:11311245
- DENND4B (DENN domain containing 4B): TAS PMID:24598362
- ARPC1B (actin related protein 2/3 complex subunit 1B): TAS PMID:20739464
- RAB2A (RAB2A, member RAS oncogene family): TAS PMID:17629673; TAS PMID:17717074; TAS PMID:18570632
- RAB11A (RAB11A, member RAS oncogene family): TAS PMID:17629673; TAS PMID:18570632
- TBC1D4 (TBC1 domain family member 4): EXP from PID; TAS PMID:17629673; TAS PMID:17717074; 1 more
- AKT2 (AKT serine/threonine kinase 2): EXP from PID; TAS PMID:17629673; TAS PMID:18570632; 1 more
- ARPC5 (actin related protein 2/3 complex subunit 5): TAS PMID:20739464
- CBL (Cbl proto-oncogene): TAS PMID:24613967
- DENND1C (DENN domain containing 1C): TAS PMID:24598362
- LNPEP (leucyl and cystinyl aminopeptidase): EXP from PID; TAS PMID:17717074; ISO PMID:16967782
- PLEKHG4 (pleckstrin homology and RhoGEF domain containing G4): TAS PMID:24613967
- PREX1 (phosphatidylinositol-3,4,5-trisphosphate dependent Rac exchange factor 1): TAS PMID:24613967
- VAMP2 (vesicle associated membrane protein 2): EXP from PID; TAS PMID:17717074; TAS PMID:18570632
- ARPC1A (actin related protein 2/3 complex subunit 1A): TAS PMID:20739464
- SORBS1 (sorbin and SH3 domain containing 1): TAS PMID:24613967
- MYO5B (myosin VB): TAS PMID:24613967
- RAB13 (RAB13, member RAS oncogene family): ISO PMID:24598362
- CYFIP1 (cytoplasmic FMR1 interacting protein 1): TAS PMID:24613967
- TIAM1 (TIAM Rac1 associated GEF 1): TAS PMID:24613967
- RAB3IP (RAB3A interacting protein): TAS PMID:24598362
- DENND4C (DENN domain containing 4C): TAS PMID:24598362
- ACTR3 (actin related protein 3): ISO PMID:20739464
- RHOQ (ras homolog family member Q): EXP from PID; TAS PMID:24613967
- DENND4A (DENN domain containing 4A): TAS PMID:24598362
- ARPC3 (actin related protein 2/3 complex subunit 3): TAS PMID:20739464
- KIF5B (kinesin family member 5B): TAS PMID:24613967
- STX4 (syntaxin 4): EXP from PID; TAS PMID:17717074; TAS PMID:18570632
- ARPC2 (actin related protein 2/3 complex subunit 2): ISO PMID:20739464
- RAB10 (RAB10, member RAS oncogene family): TAS PMID:17629673; TAS PMID:17717074; TAS PMID:18570632; 1 more
- CRK (CRK proto-oncogene, adaptor protein): TAS PMID:24613967
- MYO1C (myosin IC): TAS PMID:24613967
- RAB4A (RAB4A, member RAS oncogene family): TAS PMID:17629673; TAS PMID:18570632; ISO PMID:8013658
- ARPC4 (actin related protein 2/3 complex subunit 4): TAS PMID:20739464
- RAPGEF1 (Rap guanine nucleotide exchange factor 1): TAS PMID:24613967
- STXBP3 (syntaxin binding protein 3): TAS PMID:17717074
- STXBP4 (syntaxin binding protein 4): EXP from PID; TAS PMID:17629673
- RAC1 (Rac family small GTPase 1): TAS PMID:24613967
- PAK1 (p21 (RAC1) activated kinase 1): TAS PMID:24613967
- RAB14 (RAB14, member RAS oncogene family): TAS PMID:17629673; TAS PMID:17717074; TAS PMID:18570632; 1 more
- TBC1D1 (TBC1 domain family member 1): ISO PMID:24598362
- RAB8B (RAB8B, member RAS oncogene family): TAS PMID:18570632
- SLC2A4 (solute carrier family 2 member 4): EXP from PID; TAS PMID:17629673; TAS PMID:17717074; 3 more
- KIF3A (kinesin family member 3A): TAS PMID:24613967
- RAB8A (RAB8A, member RAS oncogene family): TAS PMID:17629673; TAS PMID:17717074; TAS PMID:18570632; 1 more
- BAIAP2 (BAR/IMD domain containing adaptor protein 2): TAS PMID:24613967
- SNAP23 (synaptosome associated protein 23): TAS PMID:17717074; TAS PMID:18570632

Genes annotated directly: EXP from PID (20):
- INS (insulin)
- CALM3 (calmodulin 3)
- GSK3B (glycogen synthase kinase 3 beta)
- GYS1 (glycogen synthase 1)
- YWHAH (tyrosine 3-monooxygenase/tryptophan 5-monooxygenase activation protein eta)
- TRIP10 (thyroid hormone receptor interactor 10)
- YWHAB (tyrosine 3-monooxygenase/tryptophan 5-monooxygenase activation protein beta)
- CALM1 (calmodulin 1)
- YWHAQ (tyrosine 3-monooxygenase/tryptophan 5-monooxygenase activation protein theta)
- PRKCI (protein kinase C iota)
- PRKCZ (protein kinase C zeta)
- PPP1R3A (protein phosphatase 1 regulatory subunit 3A)
- PPP1CC (protein phosphatase 1 catalytic subunit gamma)
- ASIP (agouti signaling protein)
- CALM2 (calmodulin 2)
- YWHAG (tyrosine 3-monooxygenase/tryptophan 5-monooxygenase activation protein gamma)
- SFN (stratifin)
- YWHAZ (tyrosine 3-monooxygenase/tryptophan 5-monooxygenase activation protein zeta)
- INSR (insulin receptor)
- YWHAE (tyrosine 3-monooxygenase/tryptophan 5-monooxygenase activation protein epsilon)
